Organism: Mus musculus
Source: miEAA, GO Annotations indirect mature

microRNAs (9):
mmu-let-7b-5p, mmu-miR-338-3p, mmu-miR-329-3p, mmu-miR-489-3p, mmu-miR-143-3p, mmu-miR-30e-5p, mmu-miR-425-5p, mmu-miR-667-3p, mmu-miR-362-3p

microRNA set: oxygen sensor activity (GO:0019826)
